Organism: Caenorhabditis elegans
Source: Gene Ontology annotations
Aspect: biological process
Evidence codes: IGI genetic interaction; IMP mutant phenotype

Genes annotated directly (4):
- knl-3 (Kinetochore NuLl): involved in, IMP PMID:18765790
- zwl-1 (Protein zwilch homolog): involved in, IGI with spdl-1 PMID:18765790; IMP PMID:18765790
- rod-1 (Kinetochore-associated protein rod-1): involved in, IGI with spdl-1 PMID:18765790; IMP PMID:18765790
- spdl-1 (Spindly-like protein spdl-1): involved in, IGI with rod-1 PMID:18765790; IGI with zwl-1 PMID:18765790; IMP PMID:18765790

GO term: positive regulation of mitotic spindle pole body separation
Any process that increases the rate, frequency or extent of the process involving the release of duplicated mitotic spindle pole bodies (SPBs) and their migration away from each other within the nuclear membrane.
Identifier: GO:0010696
Synonyms: positive regulation of SPB separation
Parent terms: is a regulation of mitotic spindle pole body separation; is a positive regulation of cell cycle process
Regulates: positively regulates initial mitotic spindle pole body separation
